# lung small cell carcinoma

Organism: Saccharomyces cerevisiae S288C
Source: Alliance of Genome Resources disease annotations
Evidence codes: IEA electronic annotation

A lung carcinoma that has material basis in primitive-appearing cells that are smaller than normal cells and is located in the lung.

Associated genes (18):
- CYC8 (transcription regulator CYC8): implicated via orthology, IEA based on KDM6A (Hsa)
- EFT1 (elongation factor 2): marker via orthology, IEA based on EEF2 (Hsa)
- EFT2 (elongation factor 2): marker via orthology, IEA based on EEF2 (Hsa)
- FKH1 (forkhead family transcription factor FKH1): marker via orthology, IEA based on FOXA1 (Hsa)
- MET12 (methylenetetrahydrofolate reductase (NAD(P)H) MET12): implicated via orthology, IEA based on MTHFR (Hsa)
- MET13 (methylenetetrahydrofolate reductase (NAD(P)H) MET13): implicated via orthology, IEA based on MTHFR (Hsa)
- MSN5 (karyopherin MSN5): implicated via orthology, IEA based on XPO5 (Hsa)
- RAD52 (recombinase RAD52): implicated via orthology, IEA based on RAD52 (Hsa)
- RSC1 (RSC subunit protein RSC1): implicated via orthology, IEA based on PBRM1 (Hsa)
- RSC2 (Rsc2p): implicated via orthology, IEA based on PBRM1 (Hsa)
- SSA1 (Hsp70 family ATPase SSA1): implicated via orthology, IEA based on HSPA1B (Hsa)
- SSA2 (Hsp70 family chaperone SSA2): implicated via orthology, IEA based on HSPA1B (Hsa)
- SSA3 (Hsp70 family ATPase SSA3): implicated via orthology, IEA based on HSPA1B (Hsa)
- SSA4 (Hsp70 family chaperone SSA4): implicated via orthology, IEA based on HSPA1B (Hsa)
- TEL1 (DNA-binding protein kinase TEL1): implicated via orthology, IEA based on ATM (Hsa)
- TOR1 (phosphatidylinositol kinase-related protein kinase TOR1): implicated via orthology, IEA based on MTOR (Hsa)
- TOR2 (phosphatidylinositol kinase-related protein kinase TOR2): implicated via orthology, IEA based on MTOR (Hsa)
- TSC11 (TORC2 complex subunit TSC11): marker via orthology, IEA based on RICTOR (Hsa)

Identifier: DOID:5409
Synonyms: oat cell carcinoma of lung; oat cell lung cancer; small cell cancer of the lung; small cell carcinoma of lung; small cell lung cancer; small cell neuroendocrine carcinoma
Parent terms: is a small cell carcinoma; is a neuroendocrine carcinoma; is a bronchus carcinoma; is a lung carcinoma
